GO term: alpha DNA polymerase:primase complex
Species: Xenopus laevis
Database: Gene Ontology annotations
Description: A complex of four polypeptides, comprising large and small DNA polymerase alpha subunits and two primase subunits, which are capable of catalyzing the synthesis of an RNA primer on the lagging strand of replicating DNA and the subsequent synthesis of a small stretch of DNA. The smaller of the two primase subunits alone can catalyze oligoribonucleotide synthesis.
Identifier: GO:0005658
Synonyms: DNA polymerase alpha:primase complex; heterotetrameric polymerase alpha holoenzyme
Parent terms: is a DNA polymerase complex; is a nuclear DNA-directed RNA polymerase complex; part of nuclear replisome
Aspect: cellular component
Evidence codes: IEA electronic annotation; ISS sequence or structural similarity

Genes annotated directly (3):
- pola1.S (polymerase (DNA directed), alpha 1, catalytic subunit S homeolog): part of, ISS; IEA
- prim1.S (DNA primase subunit 1 S homeolog): part of, IEA
- prim2.S (DNA primase subunit 2 S homeolog): part of, IEA
